Transcription factor: E(bx) (Enhancer of bithorax)
Species: Drosophila melanogaster
Database: TransmiR v3, ChIP-seq

Level 1: binding at a predicted promoter (151):
dme-mir-967, dme-mir-317, dme-mir-9378, dme-mir-4954, dme-mir-11, dme-mir-4974, dme-mir-1003, dme-mir-9377, dme-mir-4948, dme-mir-1012, dme-mir-4977, dme-mir-2281, dme-mir-34, dme-mir-996, dme-mir-3643, dme-mir-2500, dme-mir-4959, dme-mir-308, dme-mir-4970, dme-mir-4956, dme-mir-9388, dme-mir-4957, dme-mir-279, dme-mir-4958, dme-let-7,
dme-mir-4967, dme-mir-4913, dme-mir-4985, dme-mir-12, dme-mir-2b-1, dme-mir-9b, dme-mir-2279, dme-mir-4919, dme-mir-310, dme-mir-9380, dme-mir-92a, dme-mir-193, dme-mir-4945, dme-mir-4983, dme-mir-4940, dme-mir-980, dme-mir-375, dme-mir-9370, dme-mir-2492, dme-mir-4984, dme-mir-2a-2, dme-mir-2496, dme-mir-9374, dme-mir-1007, dme-mir-312,
dme-mir-4987, dme-mir-303, dme-mir-4965, dme-mir-997, dme-mir-2a-1, dme-mir-965, dme-mir-4969, dme-mir-982, dme-mir-9c, dme-mir-4953, dme-mir-1001, dme-mir-4971, dme-mir-2282, dme-bantam, dme-mir-2501, dme-mir-2489, dme-mir-1006, dme-mir-315, dme-mir-4944, dme-mir-87, dme-mir-9379, dme-mir-9372, dme-mir-9381, dme-mir-1015, dme-mir-999,
dme-mir-184, dme-mir-4951, dme-mir-4914, dme-mir-4972, dme-mir-4955, dme-mir-4949, dme-mir-283, dme-mir-992, dme-mir-3644, dme-mir-100, dme-mir-10404, dme-mir-305, dme-mir-1009, dme-mir-9371, dme-mir-4918, dme-mir-4961, dme-mir-2497, dme-mir-2498, dme-mir-4952, dme-mir-994, dme-mir-1008, dme-mir-1013, dme-mir-970, dme-mir-9383, dme-mir-3642,
dme-mir-3645, dme-mir-9382, dme-mir-79, dme-mir-306, dme-mir-4981, dme-mir-275, dme-mir-304, dme-mir-281-1, dme-mir-11182, dme-mir-13b-2, dme-mir-4910, dme-mir-33, dme-mir-998, dme-mir-2494, dme-mir-1016, dme-mir-8, dme-mir-190, dme-mir-318, dme-mir-2b-2, dme-mir-2283, dme-mir-277, dme-mir-4962, dme-mir-1004, dme-mir-9385, dme-mir-10,
dme-mir-966, dme-mir-9375, dme-mir-4915, dme-mir-311, dme-mir-4968, dme-mir-4942, dme-mir-4911, dme-mir-991, dme-mir-4975, dme-mir-4964, dme-mir-9384, dme-mir-4980, dme-mir-929, dme-mir-281-2, dme-mir-2493, dme-mir-995, dme-mir-125, dme-mir-313, dme-mir-4960, dme-mir-2535b, dme-mir-31a, dme-mir-7, dme-mir-4978, dme-mir-3641, dme-mir-92b,
dme-mir-988
